GO term: ATPase complex
Species: Candida tropicalis MYA-3404
Database: Gene Ontology annotations
Description: A protein complex which is capable of ATPase activity.
Identifier: GO:1904949
Parent terms: is a catalytic complex
Child terms with annotated genes: proton-transporting V-type ATPase complex (11); SWI/SNF superfamily-type complex (17)
Aspect: cellular component
Evidence codes: IEA electronic annotation

Genes annotated directly (1):
- PMA1 (H(+)-exporting P2-type ATPase): part of, IEA

Further genes annotated to more specific terms (28):
ARP9, CTRG_00119, CTRG_00522, CTRG_01126, CTRG_01148, CTRG_01229, CTRG_01442, CTRG_01748, CTRG_02434, CTRG_03603, CTRG_03700, CTRG_04010, CTRG_04586, CTRG_04674, CTRG_04797, CTRG_04822, CUP5, NPL6, SNF2, STV1, SWI1, VMA10, VMA11, VMA13, VMA2,
VMA5, VMA7, VPH1
